Lycalopex sechurae: curated Gene Ontology annotations
Source: UniProt-GOA
Evidence codes: ISS sequence or structural similarity

cytochrome-c oxidase activity (molecular function, GO:0004129)
- MT-CO2 (Cytochrome c oxidase subunit 2): enables, ISS; contributes to, ISS

mitochondrial inner membrane (cellular component, GO:0005743)
- MT-CO2: located in, ISS

respiratory chain complex IV (cellular component, GO:0045277)
- MT-CO2: part of, ISS
